Organism: Homo sapiens
Source: ChEA3 tissue library, all tissues
Content: genes co-expressed with the factor in samples of this tissue

Co-expressed genes (300):
SPON1, JUN, SULF1, SOX2, HSPA1A, HSP90AA1, NTN1, HSPE1, ZNF532, EFNB3, TJAP1, NPAS3, TAS2R50, FKRP, RP11-123M21.2, RHOQP2, RPL9, WNT7A, MIR9-1HG, FABP7, DIPK2A, MNS1, SOX9, MLF1, L3MBTL4,
RGS6, PPP1R42, ARMC3, CHCHD3, DNAJB4, HSPH1, PTCH1, TRIM7, ARMC10, RPL41, NKAPL, CTC-487M23.8, CDO1, ANKRD36BP1, UBL5, PYGO1, RANBP3L, TCEAL9, MAP3K19, GEMIN6, ID4, MT-ATP8, HMGN2P4, SLIT2, RPS29,
SIPA1L2, SORCS1, FOXA2, AK6P1, CHSY1, FGFBP3, ITIH5, UBB, RP4-613B23.5, KCNE1, RP1-296G17.3, EDNRB, EGFL8, ANKRD20A2P, CYP2G1P, IRX2, FAM221A, COXFA4, DCHS2, ZNF677, RPS27, FZD3, NBEAL1, NKX6-1, ZFP36L1,
MTATP8P2, RPL37A, TMEM170A, CTC-273B12.7, APCDD1, MTCO3P12, SHH, TMA7, TMEM150B, ATP5MJ, HMGB1P39, CNTN4, LRRN3, RPL34, NR2F1, SRGAP3, SPC25, RASGRP3, SEM1, CNPY1, AL354828.2, RPS14, FOXQ1, EFCAB11, ORC4,
KIF9, DTX4, RGMA, AC108925.1, ZNF402P, RPL31, FLRT3, C4orf36, LRRC4C, SULT1C4, TMEM256, AMY1A, AC011530.4, RPL30, AC074019.2, WFDC8, OPHN1, AC009967.3, H4C3, KLF2P2, RAB6C-AS1, PFN4, SELENOK, CCN2, RP11-196G11.1,
SCRG1, FOXB1, BTBD7P1, RFX4, PCGF2, DRD1, L2HGDH, COMMD6, NRG3, ERCC4, RPL35A, SLC2A1, ELOCP33, DYDC2, LYRM2, CCDC167, RP11-1018J11.1, CNKSR3, ANKRD37, CETN2, HEY1, ROMO1, LRRIQ3, MTATP8P1, DAW1,
RP11-10G12.2, CMC2, ARHGEF26, RPL37, RPL21, ZBTB20, RPL36, RPLP1, RFX3, MORN5, KIRREL3, GTF2IP1, WDR12, CLNK, FABP5, SNRPD2, FUT1, TMSB4XP4, LRRIQ1, POU3F4, AC009022.1, HTR2C, CEP126, NCALD, SLC51A,
NSUN5P2, YBX1P1, C2CD4B, EN2, MRPL33, SLIT1, DNAJB1, AAMDC, SPIRE2, INSC, ZKSCAN3, RP11-58A17.3, RP4-800M22.2, CHCHD2P9, FAT3, ANKRD20A7P, AC004953.1, CCDC181, TMEM258, ZNF90P2, ELOB, ZNF283, FZD10, DMRT2, RP11-574K11.31,
SALL1, TPSG1, AC012454.4, FAM110D, CFAP210, GDPD2, RPS28, FCF1, QKI, RP11-331G2.6, KNOP1, PPP2CB, TREH, BEX3, SOD1, IL18BP, TM2D1, ZNF20, DPY30, NKX6-2, MORN2, OST4, DDX6, CFAP53, SCN1A,
NUTM2F, IFT22, RP11-371E8.4, MSX1, HSPD1P6, PFDN5, GDI2P2, RP11-209M4.1, RP11-390M11.1, RPL11, GUCY1A2, OR13I1P, FAM229B, HSPA1B, NDUFB3, ARL3, POU3F2, SPAG17, HES5, ZNF665, IQANK1, LIPG, ZNF726, PLCE1, TOMM7,
KCND3, ID3, MED15P9, NDUFA1, HERC2P5, CRISPLD1, CFC1B, ETF1P2, SULT1C2, ZNRF3, CIMAP3, COL9A1, TEX26, ATP5MF, HCAR1, FRMPD1, SF3B6, RND2, CYP27C1, IMMP1L, NDN, NR2F2, NDUFB1, ARHGAP5, EMC3-AS1,
NDUFB4, ZNF8, ANKRD6, HERC2P8, COX7A2, RWDD3, FAM161A, NAP1L1P1, SULF2, CCN1, RPL39, ZFAND2A, LINC02572, RPS27L, RP11-310H4.6, ASCC1, AC006026.1, ACBD7, E2F3P2, NIFKP4, NPHP1, MPP4, TCF7L1, ATP5F1E, RPS6KA5

Transcription factor: HES1 (hes family bHLH transcription factor 1)
